Organism: Homo sapiens
Source: Alliance of Genome Resources disease annotations
Evidence codes: IAGP association of genotype and phenotype

Associated genes (1):
- WAS (WASP actin nucleation promoting factor): implicated, IAGP

Disease: X-linked severe congenital neutropenia
A severe congenital neutropenia that has material basis in hemizygous activating mutation in WAS on chromosome Xp11.23.
Identifier: DOID:0112128
Synonyms: SCNX; XLN
Parent terms: is a severe congenital neutropenia; is a X-linked recessive disease
